lipid transport involved in lipid storage
Caenorhabditis elegans, Gene Ontology annotations

The directed movement of lipids into cells that is part of their accumulation and maintenance.

Identifier: GO:0010877
Parent terms: is a lipid transport; part of lipid storage
Aspect: biological process
Evidence codes: IGI genetic interaction; IMP mutant phenotype

Genes annotated directly (8):
- aex-1 (C2 domain-containing protein aex-1): involved in, IMP PMID:25849533
- aex-2 (G-protein coupled receptor aex-2): involved in, IMP PMID:25849533
- aex-3 (MAP kinase-activating death domain protein): involved in, IMP PMID:25849533
- aex-5 (Endoprotease aex-5): involved in, IMP PMID:25849533
- exp-1 (Gamma-aminobutyric acid receptor exp-1): involved in, IMP PMID:25849533
- mrp-4 (Multidrug resistance-associated protein 1): involved in, IGI with cup-5 PMID:16943270
- pbo-4 (Na(+)/H(+) exchanger protein 7): involved in, IMP PMID:25849533
- pbo-5 (Proton-gated ion channel subunit pbo-5): involved in, IMP PMID:25849533
